# protein localization to plasma membrane (GO:0072659)

Organism: Caenorhabditis elegans
Source: WormEnrichr library GO Biological Process AutoRIF
Set type: genes linked to the term through PubMed papers that mention both

Genes (178):
ifb-2, ajm-1, atn-1, let-23, unc-47, aex-3, mec-10, crh-1, let-60, agef-1, lim-9, aak-2, inx-1, dyb-1, cct-5, slo-2, cav-1, act-5, evl-20, lin-3, egl-19, inx-11, farl-11, catp-5, spe-27,
aat-6, cav-2, daf-16, gck-1, catp-7, slt-1, unc-9, hpl-2, unc-46, molo-1, mec-6, atg-9, myrf-1, srgp-1, ooc-5, trx-3, rab-3, enu-3.6, spe-12, glr-1, rab-5, tcc-1, ttr-52, vab-9, mig-14,
vab-3, lin-23, unc-52, sax-3, pmk-1, dyn-1, goa-1, cam-1, unc-115, zyg-12, unc-6, spd-2, lin-18, ced-6, myrf-2, mai-2, ftt-2, unc-5, baf-1, inx-16, unc-96, unc-95, ckk-1, poml-1, mec-4,
sax-7, sup-17, pbo-4, lgg-2, catp-6, vab-1, erm-1, pat-3, mig-2, rho-1, spe-19, kri-1, psr-1, myo-3, lin-7, lin-2, daf-25, ced-10, nhx-2, unc-112, unc-68, cki-1, cpna-1, ced-7, arf-1,
mig-10, inx-10, npp-11, ctn-1, eff-1, unc-34, gar-3, lmp-1, spe-29, fer-1, nrfl-1, vps-39, pat-4, cct-7, nrf-5, wsp-1, skpt-1, bkip-1, nhr-49, lin-10, cnb-1, pat-6, unc-2, unc-97, tsp-14,
slo-1, npp-14, cash-1, unc-40, lit-1, spe-8, daf-2, ina-1, toe-2, pbo-1, spe-41, snf-10, ser-4, rei-1, enu-3.1, mel-28, ced-4, skn-1, nhr-71, nud-2, lin-5, rab-7, aff-1, spe-38, Y54E10BR.2,
try-5, cmk-1, mai-1, unc-108, eat-4, egl-9, hpl-1, chdp-1, cacn-1, gpr-1, lgg-1, unc-73, puf-8, sun-1, cccp-1, unc-98, unc-101, unc-116, vab-2, cdk-1, inx-18, par-5, tsp-12, scpl-1, ced-3,
tcer-1, inx-19, C56E6.2
